Curated Gene Ontology annotations of one organism
Evidence codes: IDA direct assay

O-methyltransferase activity (molecular function, GO:0008171)
- calS11 (CalS11): enables, IDA PMID:23662776

glucosyltransferase activity (molecular function, GO:0046527)
- calG3 (UDP:flavonoid glycosyltransferase YjiC, YdhE family): enables, IDA PMID:18721755

Organism: Micromonospora echinospora
